Organism: Arabidopsis thaliana
Source: AGRIS AtRegNet

Confirmed direct targets, PMID 25533953 (1):
MYB46

Unconfirmed direct targets, activated, PMID 25265867 (1):
- VND7 (vascular related NAC-domain protein 7)

Transcription factor: AT5G03510
